Virus-Host PPI P-HIPSTer 2020
Organism: Homo sapiens
Source: Enrichr
Each entry lists human proteins that interact, or are predicted to interact, with a virus or viral protein.

Human rhinovirus A13 3C: SRC, STAT1, ITGA4, STAT3, EP300, GRB2
Human rhinovirus A13 2B: YWHAG, YWHAE, YWHAB, YWHAQ, SFN, YWHAZ, YWHAH
Human rhinovirus A15 2B (P2-B): YWHAG, YWHAE, YWHAB, YWHAQ, SFN, YWHAZ, YWHAH
Human rhinovirus A15 2A (P2-A): SRC, STAT1, STAT3, ARHGEF4, ATM, GRB2
Human rhinovirus A15 3C (P3-C): SRC, STAT1, ITGA4, STAT3, EP300, ATM, GRB2
Human rhinovirus A18 2B: YWHAG, YWHAE, YWHAB, YWHAQ, SFN, YWHAZ, YWHAH
Human rhinovirus A18 3C: SRC, STAT1, ITGA4, STAT3, EP300, ATM, GRB2
Human rhinovirus A19 3C: SRC, STAT1, ITGA4, STAT3, EP300, GRB2
Human rhinovirus A19 2B: YWHAG, YWHAE, YWHAB, YWHAQ, SFN, YWHAZ, YWHAH
Human rhinovirus A20 2A: SRC, STAT1, STAT3, ARHGEF4, ATM, GRB2
Human rhinovirus A20 3C: SRC, STAT1, ITGA4, STAT3, EP300, ATM, GRB2
Human rhinovirus A21 2B: YWHAG, YWHAE, YWHAB, YWHAQ, SFN, YWHAZ, YWHAH
Human rhinovirus A21 3C: SRC, STAT1, ITGA4, STAT3, EP300, ATM, GRB2
Human rhinovirus A22 3C: SRC, STAT1, STAT3, EP300, GRB2
Human rhinovirus A22 2B: YWHAG, YWHAE, YWHAB, YWHAQ, SFN, YWHAZ, YWHAH
Human rhinovirus A23 3C (P3-C): SRC, STAT1, ITGA4, STAT3, EP300, ATM, GRB2
Human rhinovirus A23 2A (P2-A): SRC, STAT1, STAT3, ARHGEF4, ATM, GRB2, VLDLR
Human rhinovirus A23 2B (P2-B): YWHAG, YWHAE, YWHAB, YWHAQ, SFN, YWHAZ, YWHAH
Human rhinovirus A24 3C: SRC, STAT1, ITGA4, STAT3, EP300, ATM, GRB2
Human rhinovirus A24 2B: YWHAG, YWHAE, YWHAB, YWHAQ, SFN, YWHAZ, YWHAH
Human rhinovirus A25 2B: YWHAG, YWHAE, YWHAB, YWHAQ, SFN, YWHAZ, YWHAH
Human rhinovirus A25 3C: SRC, STAT1, ITGA4, STAT3, EP300, ATM, GRB2
Human rhinovirus A28 3C (P3-C): SRC, STAT1, ITGA4, STAT3, EP300, ATM, GRB2
Human rhinovirus A28 2A (P2-A): SRC, STAT1, STAT3, ARHGEF4, GRB2
Human rhinovirus A29 2B: YWHAG, YWHAE, YWHAB, YWHAQ, SFN, YWHAZ, YWHAH
Human rhinovirus A29 3C: SRC, STAT1, STAT3, EP300, ATM, GRB2
Human rhinovirus A30 2B: YWHAG, YWHAE, YWHAB, YWHAQ, SFN, YWHAZ, YWHAH
Human rhinovirus A30 2A: SRC, STAT1, STAT3, ARHGEF4, ATM, GRB2, VLDLR
Human rhinovirus A30 3C: SRC, STAT1, ITGA4, STAT3, EP300, GRB2
Human rhinovirus A30 1A: SRC, STAT1, STAT3, ATM, GRB2, VLDLR
Human rhinovirus A31 2A: SRC, STAT1, STAT3, ARHGEF4, ATM, BRCA1, GRB2
Human rhinovirus A31 3C: SRC, STAT1, ITGA4, STAT3, EP300, ATM, TARS1, GRB2
Human rhinovirus A31 2B: YWHAG, YWHAE, YWHAB, YWHAQ, SFN, YWHAZ, YWHAH
Human rhinovirus A32 3C: SRC, STAT1, ITGA4, STAT3, EP300, GRB2
Human rhinovirus A32 2B: YWHAG, YWHAE, YWHAB, YWHAQ, SFN, YWHAZ, YWHAH
Human rhinovirus A33 2B: YWHAG, YWHAE, YWHAB, YWHAQ, SFN, YWHAZ, YWHAH
Human rhinovirus A33 3C: SRC, STAT1, ITGA4, STAT3, EP300, ATM, GRB2
Human rhinovirus A34 3C: SRC, STAT1, ITGA4, STAT3, EP300, GRB2
Human rhinovirus A34 2B: YWHAG, YWHAE, YWHAB, YWHAQ, SFN, YWHAZ, YWHAH
Human rhinovirus A36 3C (P3-C): SRC, STAT1, ITGA4, STAT3, EP300, GRB2
